Organism: Drosophila melanogaster
Source: Alliance of Genome Resources curated wild-type expression

Genes expressed here (1):
- Gsc (Goosecoid): (adult stage, in situ reporter) PMID:28133822

Structure: adult medulla astrocyte-like glial cell
Astrocyte-like (reticular) glial cell located in the adult medulla neuropil. There are at least three subtypes and they show tiling and have a high structural density (Kremer et al., 2017).
Identifier: FBbt:00049496
Synonyms: adult medulla ALG; adult medulla reticular glial cell
Parent terms: is a adult medulla neuropil associated glial cell; is a adult optic lobe astrocyte-like glial cell
